Organism: Homo sapiens
Source: MSigDB 2026.2.Hs, Human Phenotype Ontology

Members (5):
TREX1, POT1, SASH3, GIMAP5, NGLY1

Gene list: HP_NODULAR_REGENERATIVE_HYPERPLASIA_OF_LIVER
Nodular regenerative hyperplasia of liver. Diffuse benign transformation of the hepatic parenchyma into small regenerative nodules with minimal or no fibrosis. [PMID:21472097]
Exact source: HP:0011954
